microRNA set: positive regulation of chemokine-mediated signaling pathway
Species: Homo sapiens
Database: miEAA, miRPathDB GO Biological process mature

microRNAs (4):
- hsa-miR-155-5p
- hsa-miR-199a-5p
- hsa-miR-33a-5p
- hsa-miR-433-3p
